Oreumenes decoratus: curated Gene Ontology annotations
Source: UniProt-GOA
Evidence codes: IDA direct assay

extracellular region (cellular component, GO:0005576)
- P85870 (Decoralin): located in, IDA PMID:17981364

defense response to Gram-negative bacterium (biological process, GO:0050829)
- P85870: involved in, IDA PMID:17981364

defense response to Gram-positive bacterium (biological process, GO:0050830)
- P85870: involved in, IDA PMID:17981364

defense response to fungus (biological process, GO:0050832)
- P85870: involved in, IDA PMID:17981364

defense response to protozoan (biological process, GO:0042832)
- P85870: involved in, IDA PMID:17981364

positive regulation of mast cell degranulation (biological process, GO:0043306)
- P85870: involved in, IDA PMID:17981364
